# (S)-2-hydroxyglutarate dehydrogenase activity

Organism: Gallus gallus
Source: Gene Ontology annotations
Aspect: molecular function
Evidence codes: IBA biological aspect of ancestor; IEA electronic annotation

Catalysis of the reaction: (S)-2-hydroxyglutarate + acceptor = 2-oxoglutarate + reduced acceptor.

Genes annotated directly (2):
- L2HGDH (L-2-hydroxyglutarate dehydrogenase): enables, IEA; IBA
- MDH1 (malate dehydrogenase 1): enables, IEA

Identifier: GO:0047545
Parent terms: is a oxidoreductase activity, acting on CH-OH group of donors
